SPRED1 (Homo sapiens): relations recorded in curated interaction databases

SPRED1 interacts with ABLIM2 (IntAct) [PMID 32814053]; ACBD4 (IntAct) [PMID 32814053]; ACRV1 (IntAct) [PMID 32814053]; ADAMTSL4 (IntAct) [PMID 32814053]; ADAT2 (IntAct) [PMID 32814053]; AGO2 (IntAct) [PMID 32814053]; AKR1C1 (IntAct) [PMID 32814053]; ALOX5 (IntAct) [PMID 32814053]; ANKRD13D (IntAct) [PMID 32814053]; ANKRD23 (IntAct) [PMID 32814053]; ANKS1A (BioGRID) [PMID 32296183]; AP3M2 (IntAct) [PMID 32814053]; APRT (IntAct) [PMID 32814053]; AQP1 (IntAct/BioGRID) [PMID 32296183]; ARHGEF38 (IntAct) [PMID 32814053]; ARPP21 (IntAct) [PMID 32814053]; ASB13 (IntAct) [PMID 32814053]; ASB3 (IntAct) [PMID 32814053]; ASB9 (IntAct) [PMID 32814053]; ASCL4 (IntAct) [PMID 32814053]; ASIC4 (IntAct) [PMID 32814053]; ATL1 (IntAct) [PMID 32814053]; ATP5IF1 (IntAct) [PMID 32814053]; ATXN7L1 (IntAct) [PMID 32814053]; AXIN1 (IntAct) [PMID 32814053].
SPRED1 interacts with BAG6 (IntAct) [PMID 32814053]; BAHD1 (IntAct) [PMID 32814053]; BAK1 (IntAct) [PMID 32814053]; BATF (IntAct) [PMID 32814053]; BEX2 (IntAct/BioGRID) [PMID 32296183]; BEX3 (IntAct) [PMID 32814053]; BEX5 (IntAct) [PMID 32814053]; BLZF1 (IntAct/BioGRID) [PMID 32296183]; BRK1 (IntAct) [PMID 32814053]; BRPF3 (IntAct) [PMID 32814053]; C18orf54 (IntAct) [PMID 32814053]; C1orf216 (IntAct) [PMID 32814053]; C21orf91 (IntAct) [PMID 32814053]; C22orf39 (IntAct) [PMID 32814053]; C2orf68 (IntAct/BioGRID) [PMID 32296183]; C3orf62 (IntAct) [PMID 32814053]; C8orf48 (IntAct) [PMID 32814053]; CAB39L (IntAct) [PMID 32814053]; CALM2 (IntAct) [PMID 32814053]; CAPG (IntAct) [PMID 32814053]; CBX2 (IntAct) [PMID 32814053]; CCDC158 (IntAct) [PMID 32814053]; CCDC185 (IntAct/BioGRID) [PMID 32296183]; CCER1 (IntAct) [PMID 32814053]; CCNC (IntAct) [PMID 32814053].
SPRED1 interacts with CD27 (IntAct) [PMID 32814053]; CDC23 (IntAct) [PMID 32814053]; CDCA7L (IntAct) [PMID 32814053]; CDH1 (BioGRID) [PMID 25468996]; CDKN1A (IntAct/BioGRID) [PMID 21900206, 32814053]; CDS2 (IntAct) [PMID 32814053]; CENPS (IntAct) [PMID 32814053]; CENPV (IntAct) [PMID 32814053]; CEP41 (IntAct) [PMID 32814053]; CEP43 (IntAct) [PMID 32814053]; CEP57 (IntAct) [PMID 32814053]; CEP70 (IntAct) [PMID 32814053]; CFAP100 (IntAct) [PMID 32814053]; CHMP7 (IntAct) [PMID 32814053]; CIB1 (IntAct) [PMID 32814053]; CIMAP1D (IntAct) [PMID 32814053]; CLCN7 (IntAct) [PMID 32814053]; CLU (IntAct) [PMID 31413325]; CNPY3 (IntAct) [PMID 32814053]; COA7 (IntAct) [PMID 32814053]; COMMD2 (IntAct) [PMID 32814053]; COX17 (IntAct) [PMID 32814053]; CRACR2A (IntAct) [PMID 32814053]; CREB5 (IntAct/BioGRID) [PMID 32296183, 32814053]; CRELD2 (IntAct) [PMID 32814053].
SPRED1 interacts with CRLF3 (IntAct) [PMID 32814053]; CSTA (IntAct) [PMID 32814053]; CTNNB1 (IntAct) [PMID 32814053]; CTSC (IntAct) [PMID 32814053]; CXorf38 (IntAct) [PMID 32814053]; CYFIP1 (IntAct) [PMID 32814053]; CYTIP (IntAct) [PMID 32814053]; DAXX (IntAct) [PMID 32814053]; DBF4B (IntAct) [PMID 32814053]; DCAF8 (IntAct) [PMID 32814053]; DCLRE1B (IntAct) [PMID 32814053]; DIS3L (IntAct) [PMID 32814053]; DISC1 (IntAct) [PMID 31413325]; DLK1 (IntAct) [PMID 32814053]; DNAJB11 (IntAct/BioGRID) [PMID 21900206]; DNTTIP1 (IntAct) [PMID 32814053]; DPF1 (IntAct) [PMID 32814053]; DPYSL4 (IntAct) [PMID 32814053]; DRG2 (IntAct) [PMID 32814053]; DSCR9 (IntAct) [PMID 35914814]; DTX3 (IntAct) [PMID 32814053]; DYRK1A (IntAct) [PMID 35914814]; EBF1 (IntAct) [PMID 32814053]; EED (IntAct) [PMID 32814053]; EIF3F (IntAct) [PMID 32814053].
SPRED1 interacts with EIF4ENIF1 (IntAct) [PMID 32814053]; ELAVL1 (BioGRID) [PMID 19322201]; EPHB2 (IntAct) [PMID 32814053]; EPS8L2 (IntAct) [PMID 32814053]; EXOC5 (IntAct) [PMID 32814053]; EXOC6 (IntAct) [PMID 32814053]; EXTL2 (IntAct) [PMID 32814053]; EZH2 (IntAct) [PMID 32814053]; FABP7 (IntAct) [PMID 32814053]; FAF1 (IntAct) [PMID 32814053]; FAM118B (IntAct/BioGRID) [PMID 21900206]; FAM161A (IntAct) [PMID 32814053]; FAM221A (IntAct) [PMID 32814053]; FAM221B (IntAct) [PMID 32814053]; FAM90A1 (IntAct/BioGRID) [PMID 32296183]; FAM98C (IntAct) [PMID 32814053]; FAM9A (IntAct) [PMID 32814053]; FANCG (IntAct) [PMID 32814053]; FBLN5 (IntAct) [PMID 32814053]; FHL5 (IntAct) [PMID 32814053]; FKBP10 (IntAct) [PMID 32814053]; FNTB (IntAct) [PMID 32814053]; FOXA2 (IntAct) [PMID 32814053]; FSTL1 (IntAct) [PMID 32814053]; FYN (IntAct) [PMID 32814053].
SPRED1 interacts with FZD4 (IntAct) [PMID 32814053]; G2E3 (IntAct) [PMID 32814053]; GATA1 (IntAct) [PMID 32814053]; GFAP (IntAct) [PMID 32814053]; GFOD1 (IntAct) [PMID 32814053]; GHITM (IntAct) [PMID 32814053]; GKN1 (IntAct) [PMID 32814053]; GLI4 (IntAct) [PMID 32814053]; GLYCTK (IntAct/BioGRID) [PMID 32296183]; GMCL2 (IntAct) [PMID 32814053]; GNB2 (IntAct) [PMID 32814053]; GPATCH2L (IntAct) [PMID 32814053]; GPR141 (IntAct) [PMID 32814053]; GPX7 (IntAct) [PMID 32814053]; GRN (IntAct) [PMID 32814053]; GUSBP1 (IntAct) [PMID 32814053]; HAND1 (IntAct) [PMID 32814053]; HAUS7 (IntAct) [PMID 32814053]; HEXIM2 (IntAct/BioGRID) [PMID 32296183]; HID1 (IntAct) [PMID 32814053]; HMG20B (IntAct) [PMID 32814053]; HOXA1 (IntAct) [PMID 32814053]; HOXB7 (IntAct) [PMID 32814053]; HOXC4 (IntAct) [PMID 32814053]; HPCAL1 (IntAct) [PMID 32814053].
SPRED1 interacts with HPCAL4 (IntAct/BioGRID) [PMID 32296183, 32814053]; HPRT1 (IntAct) [PMID 32814053]; HS1BP3 (IntAct) [PMID 32814053]; HSD3B2 (IntAct) [PMID 32814053]; HSF2BP (IntAct/BioGRID) [PMID 32296183]; ICA1 (IntAct) [PMID 32814053]; ID1 (IntAct) [PMID 32814053]; ID3 (IntAct) [PMID 32814053]; ID4 (IntAct) [PMID 32814053]; IFT20 (IntAct) [PMID 32814053]; IGFBP1 (IntAct) [PMID 32814053]; IGFBP4 (IntAct) [PMID 32814053]; IK (IntAct) [PMID 32814053]; IL16 (IntAct/BioGRID) [PMID 32296183, 32814053]; ILKAP (IntAct) [PMID 32814053]; IMPA1 (IntAct) [PMID 32814053]; ING4 (IntAct) [PMID 32814053]; ING5 (IntAct) [PMID 32814053]; INKA1 (IntAct) [PMID 32814053]; IQGAP3 (IntAct) [PMID 32814053]; IQUB (IntAct) [PMID 32814053]; IRAG1 (IntAct) [PMID 32814053]; ISCA2 (IntAct) [PMID 32814053]; JPH3 (IntAct) [PMID 32814053]; KAT2B (IntAct) [PMID 32814053].
SPRED1 interacts with KAT5 (IntAct) [PMID 32814053]; KCNIP2 (IntAct) [PMID 32814053]; KCTD17 (IntAct) [PMID 32814053]; KEAP1 (IntAct) [PMID 32814053]; KIF1A (IntAct) [PMID 32814053]; KIF2A (IntAct) [PMID 32814053]; KIT (HPRD) [PMID 11493923, 12646235]; KLF6 (IntAct) [PMID 32814053]; KLHL20 (IntAct) [PMID 32814053]; KRCC1 (IntAct) [PMID 32814053]; KRT33B (IntAct) [PMID 32814053]; KRTAP10-7 (IntAct) [PMID 32814053]; KRTAP13-3 (IntAct) [PMID 32814053]; LAPTM4A (IntAct) [PMID 32814053]; LCE2A (IntAct) [PMID 32814053]; LHX5 (IntAct) [PMID 32814053]; LHX8 (IntAct) [PMID 32814053]; LIMS2 (IntAct) [PMID 32814053]; LMNA (IntAct) [PMID 32814053]; LNX1 (IntAct) [PMID 32814053]; LNX2 (IntAct) [PMID 32814053]; LONRF2 (IntAct) [PMID 32814053]; LOXL4 (IntAct) [PMID 32814053]; LUC7L (IntAct) [PMID 32814053]; LYN (IntAct) [PMID 32814053].
SPRED1 interacts with MAB21L3 (IntAct/BioGRID) [PMID 32296183]; MAGEC2 (IntAct) [PMID 32814053]; MALT1 (IntAct) [PMID 32814053]; MAOB (IntAct) [PMID 32814053]; MARCHF10 (IntAct) [PMID 32814053]; MEOX1 (IntAct) [PMID 32814053]; MEOX2 (BioGRID) [PMID 32296183]; MESP1 (IntAct) [PMID 32814053]; METTL15 (IntAct) [PMID 32814053]; MIIP (IntAct) [PMID 32814053]; MLH3 (IntAct) [PMID 32814053]; MOGAT3 (IntAct) [PMID 32814053]; MPND (IntAct) [PMID 32814053]; MRFAP1 (IntAct) [PMID 32814053]; MSRB3 (IntAct) [PMID 32814053]; MSX2 (IntAct) [PMID 32814053]; MTF2 (IntAct) [PMID 32814053]; MYLIP (IntAct) [PMID 32814053]; NAGK (IntAct/BioGRID) [PMID 21900206]; NBL1 (IntAct) [PMID 32814053]; NCALD (IntAct/BioGRID) [PMID 32296183, 32814053]; NDUFA8 (IntAct) [PMID 32814053]; NDUFB10 (IntAct) [PMID 32814053]; NDUFB7 (IntAct) [PMID 32814053]; NDUFV2 (IntAct) [PMID 32814053].
SPRED1 interacts with NEBL (IntAct) [PMID 32814053]; NELFCD (IntAct) [PMID 32814053]; NETO2 (IntAct) [PMID 32814053]; NF1 (IntAct/BioGRID) [PMID 26635368, 27313208]; NFE2 (IntAct) [PMID 32814053]; NFKBIB (IntAct) [PMID 32814053]; NFX1 (IntAct) [PMID 32814053]; NGFR (IntAct) [PMID 32814053]; NOD1 (IntAct) [PMID 32814053]; NOL3 (IntAct) [PMID 32814053]; NOS3 (IntAct) [PMID 32814053]; NR1D2 (IntAct) [PMID 32814053]; NR1H2 (IntAct) [PMID 32814053]; NR1H3 (IntAct) [PMID 32814053]; NSD3 (IntAct) [PMID 32814053]; NSMCE2 (IntAct) [PMID 32814053]; NSMF (IntAct) [PMID 32814053]; NUFIP2 (IntAct) [PMID 32814053]; OBI1 (IntAct) [PMID 32814053]; ODAD3 (IntAct) [PMID 32814053]; ODF2 (IntAct) [PMID 32814053]; OLIG3 (IntAct) [PMID 32814053]; OSGEP (IntAct/BioGRID) [PMID 21900206]; OTUB1 (IntAct) [PMID 32814053]; OTUD7B (IntAct) [PMID 32814053].
SPRED1 interacts with P3H3 (IntAct) [PMID 32814053]; PACRGL (IntAct) [PMID 32814053]; PALM (IntAct) [PMID 32814053]; PARP11 (IntAct) [PMID 32814053]; PARVG (IntAct) [PMID 32814053]; PCDHGC3 (IntAct) [PMID 32814053]; PCMT1 (IntAct) [PMID 32814053]; PCMTD2 (IntAct) [PMID 32814053]; PDS5A (IntAct) [PMID 32814053]; PHF5A (IntAct) [PMID 32814053]; PHF7 (IntAct) [PMID 32814053]; PHKA2 (IntAct) [PMID 32814053]; PIAS1 (IntAct) [PMID 32814053]; PIH1D2 (IntAct/BioGRID) [PMID 32296183, 32814053]; PIK3R2 (IntAct) [PMID 32814053]; PKM (IntAct) [PMID 32814053]; PLA2G10 (IntAct) [PMID 32814053]; PLAUR (IntAct) [PMID 32814053]; PLEKHG7 (IntAct) [PMID 32814053]; PMF1 (IntAct) [PMID 32814053]; PPARA (IntAct) [PMID 32814053]; PPARD (IntAct) [PMID 32814053]; PPP1CA (IntAct/BioGRID/HPRD) [PMID 15231748, 19389623, 22321011]; PPP1CB (IntAct) [PMID 32814053]; PPP1R7 (IntAct/BioGRID) [PMID 23414517].
SPRED1 interacts with PPP2R5A (IntAct) [PMID 32814053]; PPTC7 (IntAct) [PMID 32814053]; PRIM2 (IntAct) [PMID 32814053]; PRKAA1 (BioGRID) [PMID 31900314]; PRKAB2 (IntAct) [PMID 32814053]; PRKN (IntAct) [PMID 32814053]; PRPF18 (IntAct/BioGRID) [PMID 32296183]; PRR15 (IntAct) [PMID 32814053]; PSMB10 (IntAct) [PMID 32814053]; PTBP2 (IntAct) [PMID 32814053]; RAB11A (BioGRID) [PMID 37232246]; RAB11B (IntAct) [PMID 32814053]; RAB3IP (IntAct) [PMID 32814053]; RAN (IntAct) [PMID 32814053]; RASSF1 (IntAct) [PMID 32814053]; RBM11 (IntAct) [PMID 35914814]; RCC1 (IntAct/BioGRID) [PMID 21900206]; RCHY1 (IntAct) [PMID 32814053]; RCN1 (IntAct) [PMID 32814053]; RCOR3 (IntAct) [PMID 32814053]; REX1BD (IntAct) [PMID 32814053]; RGR (IntAct) [PMID 32814053]; RGS17 (IntAct) [PMID 32814053]; RHEBL1 (IntAct) [PMID 32814053]; RHOJ (IntAct) [PMID 32814053].
SPRED1 interacts with RHPN1 (IntAct) [PMID 32814053]; RILP (IntAct) [PMID 32814053]; RIN1 (IntAct/BioGRID) [PMID 32296183]; RING1 (IntAct) [PMID 32814053]; RIPPLY2 (IntAct) [PMID 32814053]; RMND5B (IntAct) [PMID 32814053]; RNF10 (IntAct) [PMID 32814053]; RNF138 (IntAct) [PMID 32814053]; RNF183 (IntAct) [PMID 32814053]; RNF208 (IntAct) [PMID 32814053]; RNF34 (IntAct) [PMID 32814053]; RPS4X (IntAct) [PMID 32814053]; RPUSD1 (IntAct) [PMID 32814053]; RSPO2 (IntAct) [PMID 32814053]; RUFY4 (IntAct) [PMID 32814053]; RXRG (IntAct) [PMID 32814053]; RYBP (IntAct) [PMID 32814053]; SAMD3 (IntAct) [PMID 32814053]; SCAPER (IntAct) [PMID 32814053]; SCNM1 (IntAct) [PMID 32814053]; SDC2 (IntAct) [PMID 32814053]; SDCBP (IntAct) [PMID 32814053]; SELE (IntAct) [PMID 32814053]; SENP3 (IntAct) [PMID 32814053]; SET (IntAct) [PMID 32814053].
SPRED1 interacts with SHFL (IntAct) [PMID 32814053]; SHLD1 (IntAct) [PMID 32814053]; SKIC8 (IntAct) [PMID 32814053]; SKIL (IntAct) [PMID 32814053]; SKP1 (IntAct) [PMID 32814053]; SLC27A4 (IntAct) [PMID 32814053]; SLFN12 (IntAct) [PMID 32814053]; SMARCB1 (IntAct) [PMID 32814053]; SMIM14 (IntAct) [PMID 32814053]; SMURF1 (IntAct) [PMID 32814053]; SNAP91 (IntAct) [PMID 32814053]; SNRNP48 (IntAct) [PMID 32814053]; SNW1 (IntAct) [PMID 32814053]; SOCS4 (IntAct) [PMID 32814053]; SOX5 (IntAct) [PMID 32814053]; SPAG8 (IntAct) [PMID 32814053]; SPATA24 (IntAct) [PMID 32814053]; SPG21 (IntAct/BioGRID) [PMID 32296183]; SPRED2 (IntAct) [PMID 32814053]; SPRY4 (IntAct) [PMID 32814053]; SSX2 (IntAct) [PMID 32814053]; SSX2B (IntAct) [PMID 32814053]; STK36 (IntAct) [PMID 32814053]; STUB1 (IntAct) [PMID 32814053]; STX11 (IntAct) [PMID 32814053].
SPRED1 interacts with STX19 (IntAct) [PMID 32814053]; SUV39H1 (IntAct/BioGRID) [PMID 23455924]; TADA3 (IntAct) [PMID 32814053]; TASOR2 (IntAct) [PMID 32814053]; TBC1D23 (IntAct) [PMID 32814053]; TCEAL8 (IntAct) [PMID 32814053]; TERF1 (IntAct) [PMID 32814053]; TES (IntAct) [PMID 32814053]; TESK1 (BioGRID) [PMID 17974561]; TEX35 (IntAct) [PMID 32814053]; TGM2 (IntAct) [PMID 32814053]; THEM4 (IntAct) [PMID 32814053]; TIMM8A (IntAct) [PMID 32814053]; TIPIN (IntAct) [PMID 32814053]; TMEM61 (IntAct) [PMID 32814053]; TMUB2 (IntAct) [PMID 32814053]; TNIP3 (IntAct) [PMID 32814053]; TP53BP1 (IntAct) [PMID 32814053]; TRAF5 (IntAct) [PMID 32814053]; TRIB2 (IntAct) [PMID 32814053]; TRIB3 (IntAct) [PMID 32814053]; TRIM25 (BioGRID) [PMID 29117863]; TRIM35 (IntAct) [PMID 32814053]; TRIM42 (IntAct) [PMID 32814053]; TRIM69 (IntAct) [PMID 32814053].
SPRED1 interacts with TRIM74 (IntAct) [PMID 32814053]; TRIT1 (IntAct) [PMID 32814053]; TSC1 (IntAct) [PMID 32814053]; TSC22D1 (IntAct/BioGRID) [PMID 21900206]; TSNAX (IntAct) [PMID 32814053]; TTC19 (IntAct/BioGRID) [PMID 21900206]; TUT7 (IntAct) [PMID 32814053]; TXN (IntAct) [PMID 32814053]; U2AF1 (IntAct) [PMID 32814053]; UBR1 (IntAct) [PMID 32814053]; UBR4 (IntAct) [PMID 32814053]; UCHL3 (IntAct) [PMID 32814053]; USP15 (IntAct) [PMID 32814053]; USP2 (IntAct) [PMID 32814053]; USP54 (IntAct) [PMID 32814053]; VAMP4 (IntAct) [PMID 32814053]; VHL (IntAct) [PMID 32814053]; VPS11 (IntAct) [PMID 32814053]; VPS37A (IntAct) [PMID 32814053]; VSNL1 (IntAct/BioGRID) [PMID 32296183]; WASF2 (IntAct) [PMID 32814053]; WDR83 (IntAct) [PMID 32814053]; WWOX (IntAct) [PMID 32814053]; YAF2 (IntAct) [PMID 32814053]; YY1 (IntAct) [PMID 32814053].
SPRED1 interacts with ZBTB24 (IntAct) [PMID 32814053]; ZBTB25 (IntAct) [PMID 32814053]; ZC3HC1 (IntAct) [PMID 32814053]; ZDHHC17 (IntAct/BioGRID) [PMID 24705354]; ZFP2 (IntAct) [PMID 32814053]; ZFPM2 (IntAct) [PMID 32814053]; ZIK1 (IntAct) [PMID 32814053]; ZKSCAN5 (IntAct) [PMID 32814053]; ZKSCAN8 (IntAct) [PMID 32814053]; ZMYND12 (IntAct) [PMID 32814053]; ZNF124 (IntAct) [PMID 32814053]; ZNF138 (IntAct) [PMID 32814053]; ZNF165 (IntAct) [PMID 32814053]; ZNF180 (IntAct) [PMID 32814053]; ZNF20 (IntAct) [PMID 32814053]; ZNF23 (IntAct) [PMID 32814053]; ZNF239 (IntAct) [PMID 32814053]; ZNF286A (IntAct) [PMID 32814053]; ZNF343 (IntAct) [PMID 32814053]; ZNF345 (IntAct) [PMID 32814053]; ZNF366 (IntAct) [PMID 32814053]; ZNF408 (IntAct/BioGRID) [PMID 32296183]; ZNF414 (IntAct) [PMID 32814053]; ZNF417 (IntAct/BioGRID) [PMID 32296183]; ZNF436 (IntAct) [PMID 32814053].
SPRED1 interacts with ZNF444 (IntAct) [PMID 32814053]; ZNF460 (IntAct) [PMID 32814053]; ZNF488 (IntAct) [PMID 32814053]; ZNF496 (IntAct) [PMID 32814053]; ZNF497 (IntAct) [PMID 32814053]; ZNF500 (IntAct) [PMID 32814053]; ZNF524 (IntAct) [PMID 32814053]; ZNF566 (IntAct) [PMID 32814053]; ZNF57 (IntAct) [PMID 32814053]; ZNF572 (IntAct) [PMID 32814053]; ZNF581 (IntAct) [PMID 32814053]; ZNF587 (IntAct/BioGRID) [PMID 32296183]; ZNF597 (IntAct) [PMID 32814053]; ZNF607 (IntAct) [PMID 32814053]; ZNF625 (IntAct) [PMID 32814053]; ZNF641 (IntAct) [PMID 32814053]; ZNF649 (IntAct) [PMID 32814053]; ZNF655 (IntAct/BioGRID) [PMID 32296183]; ZNF670 (IntAct) [PMID 32814053]; ZNF696 (IntAct) [PMID 32814053]; ZNF774 (IntAct) [PMID 32814053]; ZNF829 (IntAct) [PMID 32814053]; ZSCAN12 (IntAct) [PMID 32814053]; ZSCAN16 (IntAct) [PMID 32814053]; ZSCAN22 (IntAct) [PMID 32814053].
SPRED1 interacts with ZSCAN31 (IntAct) [PMID 32814053]; ZSCAN9 (IntAct) [PMID 32814053].